Organism: Mus musculus
Source: TFLink, small- and large-scale evidence (part 2 of 5)

Targets, continued:
Crppa, Crtam, Crtap, Crtc1, Crtc2, Crtc3, Crxos, Cry1, Cry2, Cryaa, Cryab, Cryba1, Crybb2, Crybb3, Crybg1, Crybg2, Crybg3, Crygc, Crygn, Cryl1, Cryz, Cryzl1, Cryzl2, Cs, Csad,
Csdc2, Csde1, Cse1l, Csf1, Csf1r, Csf2, Csf2ra, Csf2rb, Csf2rb2, Csf3r, Csgalnact1, Csgalnact2, Csk, Csmd3, Csn1s1, Csn3, Csnk1a1, Csnk1d, Csnk1e, Csnk1g1, Csnk1g2, Csnk1g3, Csnk2a1, Csnk2a2, Csnk2b,
Cspg4, Cspg4b, Cspg5, Cspp1, Csrnp2, Csrnp3, Csrp1, Csrp2, Csrp3, Cst11, Cst3, Cst7, Cstad, Cstb, Cstdc2, Cstf1, Cstf2, Cstf2t, Cstf3, Ctbp1, Ctbp2, Ctbs, Ctc1, Ctcf, Ctdnep1,
Ctdp1, Ctdsp1, Ctdsp2, Ctdspl, Ctdspl2, Ctf1, Cth, Ctif, Ctla2a, Ctla2b, Ctnna1, Ctnna3, Ctnnal1, Ctnnb1, Ctnnbip1, Ctnnbl1, Ctnnd1, Ctnnd2, Ctns, Ctps1, Ctps2, Ctr9, Ctrc, Ctsa, Ctsb,
Ctsc, Ctsd, Ctsf, Ctsh, Ctsk, Ctsl, Ctsll3, Ctso, Ctss, Ctsw, Ctsz, Cttn, Cttnbp2, Cttnbp2nl, Ctu1, Ctu2, Ctxn1, Ctxn2, Ctxn3, Ctxnd1, Cuedc1, Cuedc2, Cul1, Cul2, Cul3,
Cul4a, Cul4b, Cul5, Cul7, Cul9, Cuta, Cutal, Cutc, Cux1, Cux2, Cwc15, Cwc22, Cwc25, Cwc27, Cwf19l1, Cwf19l2, Cx3cl1, Cx3cr1, Cxadr, Cxcl1, Cxcl10, Cxcl11, Cxcl12, Cxcl13, Cxcl16,
Cxcl2, Cxcl3, Cxcl5, Cxcr4, Cxcr5, Cxxc1, Cxxc4, Cxxc5, Cyb561, Cyb561a3, Cyb561d1, Cyb561d2, Cyb5a, Cyb5b, Cyb5d1, Cyb5d2, Cyb5r1, Cyb5r3, Cyb5r4, Cyb5rl, Cyba, Cybb, Cybc1, Cyc1, Cycs,
Cyfip1, Cyfip2, Cygb, Cyhr1, Cyld, Cym, Cyp11a1, Cyp11b1, Cyp17a1, Cyp1a1, Cyp1a2, Cyp1b1, Cyp20a1, Cyp26a1, Cyp26b1, Cyp27a1, Cyp2a12, Cyp2a5, Cyp2ab1, Cyp2b10, Cyp2b23, Cyp2c23, Cyp2c29, Cyp2c37, Cyp2c38,
Cyp2c39, Cyp2c54, Cyp2c67, Cyp2c68, Cyp2c70, Cyp2d10, Cyp2d22, Cyp2d26, Cyp2d40, Cyp2d9, Cyp2e1, Cyp2f2, Cyp2j5, Cyp2j6, Cyp2j9, Cyp2r1, Cyp2t4, Cyp2u1, Cyp2w1, Cyp39a1, Cyp3a13, Cyp3a25, Cyp3a57, Cyp3a59, Cyp46a1,
Cyp4b1, Cyp4f13, Cyp4f14, Cyp4f15, Cyp4f16, Cyp4f17, Cyp4f39, Cyp4f40, Cyp4v3, Cyp51, Cyp7a1, Cyp7b1, Cyp8b1, Cypt12, Cyren, Cyrib, Cys1, Cysltr1, Cysltr2, Cysrt1, Cystm1, Cyth1, Cyth2, Cyth3, Cyth4,
Cytip, Cyyr1, Czib, D130043K22Rik, D130052B06Rik, D16Ertd472e, D17H6S53E, D2hgdh, D3Ertd751e, D430041D05Rik, D5Ertd579e, D630036H23Rik, D630039A03Rik, D630045J12Rik, D7Ertd443e, D830039M14Rik, D8Ertd738e, D930020B18Rik, D930048N14Rik, Daam1, Daam2, Dab1, Dab2, Dab2ip, Dact1,
Dact2, Dact3, Dad1, Dag1, Dagla, Daglb, Dalrd3, Dand5, Dao, Dap, Dap3, Dapk1, Dapk2, Dapk3, Dapl1, Dapp1, Dars1, Dars2, Daw1, Daxx, Dazap1, Dazap2, Dazl, Dbf4, Dbh,
Dbi, Dbil5, Dbn1, Dbndd1, Dbndd2, Dbnl, Dbp, Dbr1, Dbt, Dcaf1, Dcaf10, Dcaf11, Dcaf12, Dcaf13, Dcaf15, Dcaf17, Dcaf4, Dcaf5, Dcaf6, Dcaf7, Dcaf8, Dcakd, Dcbld1, Dcbld2, Dcc,
Dcdc2a, Dcdc2b, Dcdc2c, Dchs2, Dck, Dclk1, Dclk2, Dclre1a, Dclre1b, Dclre1c, Dcn, Dcp1a, Dcp1b, Dcp2, Dcph1, Dcpp1, Dcpp2, Dcps, Dcst1, Dcstamp, Dctd, Dctn1, Dctn2, Dctn3, Dctn4,
Dctn5, Dctn6, Dctpp1, Dcun1d1, Dcun1d2, Dcun1d3, Dcun1d4, Dcun1d5, Dcxr, Dda1, Ddah1, Ddah2, Ddb1, Ddb2, Ddc, Ddhd1, Ddhd2, Ddi2, Ddias, Ddit3, Ddit4, Ddit4l, Ddn, Ddo, Ddost,
Ddr1, Ddr2, Ddrgk1, Ddt, Ddx1, Ddx10, Ddx11, Ddx17, Ddx18, Ddx19a, Ddx19b, Ddx20, Ddx21, Ddx23, Ddx24, Ddx25, Ddx27, Ddx31, Ddx39a, Ddx39b, Ddx3x, Ddx3y, Ddx41, Ddx42, Ddx43,
Ddx46, Ddx47, Ddx49, Ddx50, Ddx51, Ddx52, Ddx54, Ddx55, Ddx56, Ddx59, Ddx6, Ddx60, Deaf1, Decr1, Decr2, Dedd, Dedd2, Def6, Def8, Defb1, Defb13, Defb2, Defb30, Defb42, Defb45,
Degs1, Degs1l, Dek, Dele1, Dennd10, Dennd11, Dennd1a, Dennd1b, Dennd2a, Dennd2b, Dennd2c, Dennd2d, Dennd3, Dennd4a, Dennd4b, Dennd4c, Dennd5a, Dennd5b, Dennd6a, Dennd6b, Denr, Depdc1a, Depdc1b, Depdc5, Depdc7,
Depp1, Deptor, Dera, Derl1, Derl2, Derl3, Derpc, Des, Desi1, Desi2, Det1, Deup1, Dexi, Dffa, Dffb, Dgat1, Dgat2, Dgcr2, Dgcr6, Dgcr8, Dgka, Dgkd, Dgke, Dgkg, Dgkh,
Dgki, Dgkq, Dgkz, Dglucy, Dguok, Dhcr24, Dhcr7, Dhdds, Dhdh, Dhfr, Dhodh, Dhps, Dhrs1, Dhrs11, Dhrs13, Dhrs2, Dhrs3, Dhrs4, Dhrs7, Dhrs7b, Dhrs9, Dhtkd1, Dhx15, Dhx16, Dhx29,
Dhx30, Dhx32, Dhx33, Dhx34, Dhx35, Dhx36, Dhx37, Dhx38, Dhx40, Dhx57, Dhx58, Dhx8, Dhx9, Diablo, Diaph1, Diaph2, Diaph3, Dicer1, Dido1, Dimt1, Dio1, Dio2, Dio3, Dip2a, Dip2b,
Dip2c, Dipk1a, Dipk1b, Dipk2a, Diras2, Dis3, Dis3l, Dis3l2, Disp1, Disp2, Disp3, Dixdc1, Dkc1, Dkk1, Dkk3, Dkk4, Dkkl1, Dlat, Dlc1, Dld, Dlec1, Dleu7, Dlg1, Dlg2, Dlg3,
Dlg4, Dlg5, Dlgap1, Dlgap2, Dlgap3, Dlgap4, Dlgap5, Dlk1, Dlk2, Dll1, Dll3, Dlst, Dlx1, Dlx2, Dlx4, Dlx5, Dlx6, Dmac1, Dmac2, Dmac2l, Dmap1, Dmc1, Dmgdh, Dmkn, Dmp1,
Dmpk, Dmrt3, Dmrta1, Dmrta2, Dmrtb1, Dmrtc2, Dmtf1, Dmtn, Dmwd, Dmxl1, Dmxl2, Dna2, Dnaaf1, Dnaaf10, Dnaaf11, Dnaaf19, Dnaaf2, Dnaaf3, Dnaaf4, Dnaaf5, Dnaaf6, Dnah1, Dnah10, Dnah11, Dnah17,
Dnah2, Dnah6, Dnah7a, Dnah7b, Dnah9, Dnai1, Dnai2, Dnai3, Dnai4, Dnai7, Dnaja1, Dnaja2, Dnaja3, Dnaja4, Dnajb1, Dnajb11, Dnajb12, Dnajb14, Dnajb2, Dnajb3, Dnajb4, Dnajb5, Dnajb6, Dnajb9, Dnajc1,
Dnajc10, Dnajc11, Dnajc12, Dnajc13, Dnajc14, Dnajc15, Dnajc16, Dnajc17, Dnajc18, Dnajc19, Dnajc2, Dnajc21, Dnajc22, Dnajc24, Dnajc25, Dnajc27, Dnajc28, Dnajc3, Dnajc30, Dnajc4, Dnajc5, Dnajc5g, Dnajc6, Dnajc7, Dnajc8,
Dnajc9, Dnal1, Dnal4, Dnali1, Dnase1l1, Dnase1l2, Dnase1l3, Dnase2a, Dnase2b, Dner, Dnhd1, Dnlz, Dnm1, Dnm1l, Dnm2, Dnm3, Dnmt1, Dnmt3a, Dnmt3b, Dnmt3l, Dnpep, Dnph1, Dnttip1, Dnttip2, Doc2b,
Dock1, Dock10, Dock11, Dock2, Dock3, Dock4, Dock5, Dock6, Dock7, Dock8, Dock9, Dohh, Dok1, Dok2, Dok3, Dok4, Dok5, Dolk, Dolpp1, Donson, Dop1a, Dop1b, Dot1l, Dpagt1, Dpcd,
Dpep1, Dpep2, Dpf1, Dpf2, Dpf3, Dph1, Dph2, Dph3, Dph5, Dph6, Dph7, Dpm1, Dpm2, Dpm3, Dpp10, Dpp3, Dpp4, Dpp6, Dpp7, Dpp8, Dpp9, Dppa3, Dpy19l1, Dpy19l3, Dpy19l4,
Dpy30, Dpyd, Dpysl2, Dpysl3, Dpysl5, Dqx1, Dr1, Dram1, Dram2, Drap1, Draxin, Drc1, Drc10, Drc11, Drc12, Drc2, Drc3, Drc4, Drc5, Drc7, Drc8, Drd1, Drg1, Drg2, Drosha,
Dsc2, Dsc3, Dscam, Dscc1, Dse, Dsel, Dsg2, Dsn1, Dsp, Dst, Dstn, Dstyk, Dtd1, Dtd2, Dtl, Dtnb, Dtwd1, Dtwd2, Dtx1, Dtx2, Dtx3, Dtx3l, Dtx4, Dtymk, Duox1,
Duox2, Duoxa1, Duoxa2, Dus1l, Dus2, Dus3l, Dus4l, Dusp1, Dusp10, Dusp11, Dusp12, Dusp13, Dusp14, Dusp16, Dusp18, Dusp19, Dusp2, Dusp22, Dusp23, Dusp28, Dusp29, Dusp3, Dusp4, Dusp5, Dusp6,
Dusp7, Dusp8, Dut, Dux, Duxf4, Dvl1, Dvl2, Dvl3, Dxo, Dym, Dync1h1, Dync1i2, Dync1li1, Dync1li2, Dync2h1, Dync2i1, Dync2li1, Dynll1, Dynll2, Dynlrb1, Dynlrb2, Dynlt1, Dynlt2b, Dynlt3, Dynlt4,
Dynlt5, Dyrk1a, Dyrk1b, Dyrk2, Dyrk3, Dyrk4, Dysf, Dzank1, Dzip1, Dzip1l, Dzip3, E030018B13Rik, E030025P04Rik, E030030I06Rik, E130114P18Rik, E130116L18Rik, E130208F15Rik, E2f1, E2f2, E2f3, E2f4, E2f5, E2f6, E2f7, E2f8,
E4f1, Eaf1, Eaf2, Eapp, Ears2, Ebag9, Ebf1, Ebf2, Ebf3, Ebi3, Ebna1bp2, Ebp, Ebpl, Ecd, Ece1, Ece2, Ecel1, Ech1, Echdc1, Echdc2, Echdc3, Echs1, Eci1, Eci2, Ecm1,
Ecpas, Ecrg4, Ecscr, Ecsit, Ect2, Ect2l, Eda, Edar, Edaradd, Edc3, Edc4, Edem1, Edem2, Edem3, Edf1, Edil3, Edn1, Edn3, Ednrb, Edrf1, Eea1, Eed, Eef1a1, Eef1akmt1, Eef1akmt2,
Eef1akmt3, Eef1akmt4, Eef1b2, Eef1d, Eef1e1, Eef1g, Eef2, Eef2k, Eef2kmt, Eefsec, Eeig1, Eeig2, Eepd1, Efcab10, Efcab11, Efcab12, Efcab14, Efcab3, Efcab5, Efcab6, Efcab7, Efcab8, Efcab9, Efcc1, Efemp2,
Efhb, Efhc1, Efhd1, Efhd2, Efl1, Efna1, Efna3, Efna4, Efnb1, Efnb2, Efr3a, Efr3b, Eftud2, Egf, Egfem1, Egfl7, Egflam, Egfr, Egln1, Egln2, Egln3, Egr1, Egr2, Egr3, Egr4,
Ehbp1, Ehbp1l1, Ehd1, Ehd2, Ehd3, Ehd4, Ehhadh, Ehmt1, Ehmt2, Ei24, Eid1, Eid2, Eid2b, Eif1, Eif1a, Eif1ad, Eif1ax, Eif1b, Eif2a, Eif2ak1, Eif2ak2, Eif2ak3, Eif2ak4, Eif2b1, Eif2b2,
Eif2b3, Eif2b4, Eif2b5, Eif2d, Eif2s1, Eif2s2, Eif2s3x, Eif2s3y, Eif3a, Eif3b, Eif3c, Eif3d, Eif3e, Eif3f, Eif3g, Eif3h, Eif3i, Eif3j1, Eif3k, Eif3l, Eif3m, Eif4a1, Eif4a2, Eif4a3, Eif4b,
Eif4e, Eif4e2, Eif4e3, Eif4ebp1, Eif4ebp2, Eif4ebp3, Eif4enif1, Eif4g1, Eif4g2, Eif4g3, Eif4h, Eif5, Eif5a, Eif5a2, Eif5b, Eif6, Eipr1, Elac1, Elac2, Elane, Elapor1, Elapor2, Elavl1, Elavl2, Elavl4,
Elf1, Elf2, Elf3, Elf4, Elf5, Elk1, Elk3, Elk4, Ell, Ell2, Ell3, Elmo1, Elmo2, Elmo3, Elmod2, Elmod3, Eln, Eloa, Elob, Elobl, Eloc, Elof1, Elovl1, Elovl2, Elovl3,
Elovl5, Elovl6, Elovl7, Elp1, Elp2, Elp3, Elp4, Elp5, Elp6, Emb, Emc1, Emc10, Emc2, Emc3, Emc4, Emc6, Emc7, Emc8, Emc9, Emcn, Emd, Eme1, Eme2, Emg1, Emid1,
Emilin1, Emilin2, Eml1, Eml2, Eml3, Eml4, Eml5, Eml6, Emp1, Emp2, Emp3, Emsy, Emx2, En1, Enah, Enc1, Endod1, Endog, Endou, Endov, Engase, Enho, Enkd1, Enkur, Eno1,
Eno2, Eno3, Eno4, Enoph1, Enox1, Enox2, Enpep, Enpp1, Enpp2, Enpp3, Enpp4, Enpp5, Ensa, Enthd1, Entpd1, Entpd2, Entpd3, Entpd5, Entpd6, Entpd7, Entpd8, Entr1, Entrep1, Entrep2, Entrep3,
Eny2, Eogt, Eomes, Ep300, Ep400, Epas1, Epb41, Epb41l1, Epb41l2, Epb41l3, Epb41l4a, Epb41l4b, Epb41l5, Epb42, Epc1, Epc2, Epcam, Epdr1, Epg5, Epha1, Epha2, Epha3, Epha4, Epha5, Epha7,
Ephb1, Ephb2, Ephb3, Ephb4, Ephb6, Ephx1, Ephx2, Ephx4, Epm2a, Epm2aip1, Epn1, Epn2, Epn3, Epo, Epop, Epor, Eprs1, Eps15, Eps15l1, Eps8, Eps8l1, Eps8l2, Eps8l3, Epsti1, Eral1,
Erap1, Erbb2, Erbb3, Erbin, Erc1, Erc2, Ercc1, Ercc2, Ercc3, Ercc4, Ercc5, Ercc6, Ercc6l, Ercc6l2, Ercc8, Ereg, Erfe, Erg, Erg28, Ergic1, Ergic2, Ergic3, Erh, Eri1, Eri2,
Eri3, Erich1, Erich2, Erich4, Erich5, Erich6, Erich6b, Erlec1, Erlin1, Erlin2, Erln, Ermp1, Ern1, Ero1a, Ero1b, Erp29, Erp44, Errfi1, Esam, Esco1, Esco2, Esd, Esf1, Esp4, Esp8,
Espl1, Espn, Espnl, Esr1, Esr2, Esrp1, Esrp2, Esrra, Esrrb, Esrrg, Ess2, Esyt1, Esyt2, Esyt3, Etaa1, Etf1, Etfa, Etfb, Etfbkmt, Etfdh, Etfrf1, Ethe1, Etl4, Etnk1, Etnk2,
Etnppl, Ets1, Ets2, Etv1, Etv2, Etv3, Etv4, Etv5, Etv6, Eva1a, Eva1b, Eva1c, Evc, Evc2, Evi2a, Evi2b, Evi5, Evi5l, Evl, Evpl, Evx1, Ewsr1, Exd1, Exd2, Exo1,
Exo5, Exoc1, Exoc1l, Exoc2, Exoc3, Exoc3l4, Exoc4, Exoc5, Exoc6, Exoc6b, Exoc7, Exoc8, Exog, Exosc1, Exosc10, Exosc2, Exosc3, Exosc4, Exosc5, Exosc7, Exosc8, Exosc9, Exph5, Ext1, Ext2,
Extl1, Extl2, Extl3, Eya1, Eya3, Eya4, Ezh1, Ezh2, Ezr, F10, F11, F11r, F12, F13a1, F13b, F2, F2r, F2rl1, F2rl2, F3, F5, F7, F8, F830045P16Rik, F8a,
F9, F930017D23Rik, Fa2h, Faah, Faap100, Faap20, Faap24, Fabp1, Fabp12, Fabp3, Fabp4, Fabp5, Fabp6, Fabp7, Fadd, Fads1, Fads2, Fads3, Fads6, Faf1, Faf2, Fah, Fahd1, Fahd2a, Faim,
Faim2, Faiml, Fam107a, Fam107b, Fam110a, Fam110b, Fam111a, Fam114a1, Fam114a2, Fam117a, Fam117b, Fam120a, Fam120b, Fam120c, Fam124a, Fam124b, Fam131a, Fam131b, Fam131c, Fam133b, Fam135a, Fam135b, Fam13a, Fam13b, Fam13c,
Fam149b, Fam151b, Fam161a, Fam161b, Fam162a, Fam167a, Fam167b, Fam168a, Fam168b, Fam169b, Fam170b, Fam171a1, Fam171a2, Fam171b, Fam174a, Fam174c, Fam178b, Fam180a, Fam184a, Fam185a, Fam187b, Fam193a, Fam193b, Fam199x, Fam204a,
Fam20a, Fam20b, Fam20c, Fam216a, Fam217b, Fam219a, Fam219b, Fam220a, Fam221a, Fam221b, Fam222a, Fam222b, Fam227a, Fam227b, Fam228a, Fam228b, Fam229b, Fam234a, Fam234b, Fam237b, Fam241a, Fam241b, Fam243, Fam25a, Fam32a,
Fam3a, Fam3c, Fam43a, Fam43b, Fam47e, Fam50a, Fam50b, Fam53a, Fam53b, Fam53c, Fam72a, Fam76a, Fam76b, Fam78a, Fam81a, Fam89a, Fam89b, Fam8a1, Fam90a1b, Fam91a1, Fam98a, Fam98b, Fam98c, Fan1, Fanca,
Fancb, Fancc, Fancd2, Fance, Fancf, Fancg, Fanci, Fancl, Fancm, Fank1, Far1, Farp1, Farp2, Fars2, Farsa, Farsb, Fas, Fasl, Fasn, Fastk, Fastkd1, Fastkd2, Fastkd3, Fastkd5, Fat1,
Fat2, Fat4, Fau, Faxc, Faxdc2, Fbf1, Fbh1, Fbl, Fblim1, Fbll1, Fbln1, Fbln2, Fbln5, Fbln7, Fbn1, Fbn2, Fbp1, Fbp2, Fbrs, Fbrsl1, Fbxl12, Fbxl13, Fbxl14, Fbxl15, Fbxl16,
Fbxl17, Fbxl18, Fbxl19, Fbxl2, Fbxl20, Fbxl21, Fbxl3, Fbxl4, Fbxl5, Fbxl6, Fbxl7, Fbxl8, Fbxl9, Fbxo10, Fbxo11, Fbxo17, Fbxo2, Fbxo21, Fbxo22, Fbxo24, Fbxo25, Fbxo27, Fbxo28, Fbxo3, Fbxo30,
Fbxo31, Fbxo32, Fbxo33, Fbxo34, Fbxo36, Fbxo38, Fbxo39, Fbxo4, Fbxo40, Fbxo42, Fbxo43, Fbxo44, Fbxo45, Fbxo46, Fbxo47, Fbxo48, Fbxo5, Fbxo6, Fbxo7, Fbxo8, Fbxo9, Fbxw10, Fbxw11, Fbxw17, Fbxw2,
Fbxw27, Fbxw4, Fbxw5, Fbxw7, Fbxw8, Fbxw9, Fcer1g, Fcf1, Fcgbp, Fcgr1, Fcgr2b, Fcgr3, Fcgr4, Fcgrt, Fcho1, Fcho2, Fchsd1, Fchsd2, Fcmr, Fcna, Fcor, Fcrl1, Fcrl2, Fcrla, Fcsk,
Fdft1, Fdps, Fdx1, Fdx2, Fdxacb1, Fdxr, Fech, Fem1a, Fem1b, Fem1c, Fen1, Fer1l4, Fermt2, Fermt3, Ferry3, Fes, Fetub, Fez1, Fez2, Fezf1, Ffar2, Ffar4, Fga, Fgb, Fgd1,
Fgd2, Fgd3, Fgd4, Fgd5, Fgd6, Fgf1, Fgf11, Fgf13, Fgf14, Fgf15, Fgf18, Fgf2, Fgf20, Fgf21, Fgf23, Fgf3, Fgf5, Fgf6, Fgf7, Fgf9, Fgfr1, Fgfr1op2, Fgfr2, Fgfr3, Fgfr4,
Fgfrl1, Fgg, Fggy, Fgl1, Fgl2, Fgr, Fh1, Fhad1, Fhdc1, Fhip1a, Fhip1b, Fhip2a, Fhip2b, Fhit, Fhl1, Fhl2, Fhl3, Fhl4, Fhod1, Fhod3, Fibin, Fibp, Ficd, Fig4, Fign,
Fignl1, Fignl2, Filip1, Filip1l, Fimp1, Fip1l1, Fis1, Fitm1, Fitm2, Fiz1, Fkbp10, Fkbp11, Fkbp14, Fkbp15, Fkbp1a, Fkbp2, Fkbp3, Fkbp4, Fkbp5, Fkbp7, Fkbp8, Fkbp9, Fkbpl, Fkrp, Fktn,
Flacc1, Flad1, Flcn, Fli1, Flii, Flna, Flnb, Flnc, Flot1, Flot2, Flrt2, Flrt3, Flt1, Flt3, Flt3l, Flvcr1, Flvcr2, Flywch1, Flywch2, Fmc1, Fmn1, Fmn2, Fmnl2, Fmnl3, Fmo1,
Fmo2, Fmo4, Fmo5, Fmod, Fmr1, Fn1, Fn3k, Fn3krp, Fnbp1, Fnbp1l, Fnbp4, Fndc1, Fndc10, Fndc11, Fndc3a, Fndc3b, Fndc4, Fndc7, Fndc8, Fndc9, Fnip1, Fnip2, Fnta, Fntb, Focad,
Folr1, Fos, Fosb, Fosl1, Fosl2, Foxa1, Foxa2, Foxa3, Foxc1, Foxc2, Foxd1, Foxd2, Foxf1, Foxf2, Foxg1, Foxi2, Foxj1, Foxj2, Foxj3, Foxk1, Foxk2, Foxl2, Foxm1, Foxn2, Foxn3,
Foxn4, Foxo1, Foxo3, Foxo4, Foxo6, Foxp1, Foxp2, Foxp4, Foxq1, Foxr1, Foxred1, Foxred2, Foxs1, Fpgs, Fpgt, Fpr1, Fra10ac1, Fras1, Frat1, Frat2, Frem2, Frg1, Frg2f1, Frmd4a, Frmd4b,
Frmd5, Frmd6, Frmd8, Frmpd1, Frrs1, Frs2, Frs3, Fry, Fryl, Fscn1, Fscn2, Fsd1l, Fsip1, Fsip2, Fst, Fstl1, Fstl3, Fstl4, Fstl5, Ftcd, Fth1, Ftl1, Fto, Ftsj1, Ftsj3,
Fubp1, Fubp3, Fuca1, Fuca2, Fundc1, Fundc2, Fundc2b, Fuom, Furin, Fus, Fut1, Fut10, Fut4, Fut8, Fuz, Fv1, Fxn, Fxr1, Fxr2, Fxyd1, Fxyd4, Fxyd5, Fyb1, Fyb2, Fyco1,
Fyn, Fyttd1, Fzd1, Fzd2, Fzd3, Fzd4, Fzd5, Fzd6, Fzd7, Fzd8, Fzd9, Fzr1, G0s2, G2e3, G3bp1, G3bp2, G430095P16Rik, G6pc1, G6pc2, G6pc3, G6pdx, Gaa, Gab1, Gab2, Gabarap,
Gabarapl1, Gabarapl2, Gabbr1, Gabbr2, Gabpa, Gabpb1, Gabpb2, Gabra2, Gabra4, Gabrb1, Gabrb2, Gabrg3, Gabrr1, Gabrr2, Gad1, Gadd45a, Gadd45b, Gadd45g, Gak, Gal, Gal3st1, Gal3st3, Galc, Gale, Galk1,
Galk2, Galm, Galns, Galnt1, Galnt10, Galnt11, Galnt15, Galnt16, Galnt17, Galnt18, Galnt2, Galnt3, Galnt4, Galnt6, Galnt7, Galnt9, Galntl5, Galr1, Galr2, Galr3, Galt, Gamt, Gan, Ganab, Ganc,
Gap43, Gapdh, Gapdhrt, Gapdhs, Gapt, Gapvd1, Gar1, Garem1, Garem2, Garin1a, Garin1b, Garin3, Garin5a, Garnl3, Garre1, Gars1, Gart, Gas1, Gas2, Gas2l1, Gas2l2, Gas2l3, Gas7, Gask1a, Gask1b,
Gast, Gata2, Gata3, Gata3os, Gata3un, Gata4, Gata6, Gatad1, Gatad2a, Gatad2b, Gatb, Gatc, Gatd1, Gatd3a, Gatm, Gba1, Gba2, Gbe1, Gbf1, Gbgt1, Gbp11, Gbp2, Gbp4, Gbp5, Gbp6,
Gbp7, Gbp8, Gbp9, Gbx1, Gbx2, Gc, Gca, Gcat, Gcc1, Gcc2, Gcdh, Gcfc2, Gcgr, Gch1, Gchfr, Gck, Gckr, Gclc, Gclm, Gcn1, Gcnt1, Gcnt2, Gcnt4, Gcsam, Gcsh,
Gda, Gdap1, Gdap1l1, Gdap2, Gde1, Gdf1, Gdf11, Gdf15, Gdf5, Gdf6, Gdf9, Gdi1, Gdi2, Gdnf, Gdpd1, Gdpd3, Gdpd5, Gdpgp1, Gem, Gemin2, Gemin4, Gemin5, Gemin6, Gemin7, Gemin8,
Gen1, Get1, Get3, Get4, Gfap, Gfer, Gfi1b, Gfm1, Gfm2, Gfod1, Gfod2, Gfpt1, Gfpt2, Gfra1, Gfra3, Gfus, Gfy, Gga1, Gga2, Gga3, Ggact, Ggct, Ggcx, Ggh, Ggn,
Ggnbp1, Ggnbp2, Ggps1, Ggt1, Ggt5, Ggt6, Ggt7, Ggta1, Gh, Ghdc, Ghitm, Ghr, Ghrh, Gid4, Gid8, Gigyf1, Gigyf2, Gimap1, Gimap5, Gimap6, Gimap9, Gimd1, Gin1, Ginm1, Gins1,
Gins2, Gins3, Gins4, Gipc1, Gipc2, Git1, Git2, Gja1, Gja4, Gja5, Gjb1, Gjb2, Gjb4, Gjb5, Gjb6, Gjc1, Gjc2, Gk, Gk5, Gkap1, Gkn1, Gkn3, Gla, Glb1, Glb1l,
Glb1l2, Glcci1, Glce, Gldc, Gldn, Gle1, Glg1, Gli1, Gli2, Gli3, Glipr1, Glipr1l1, Glipr1l2, Glipr2, Glis1, Glis2, Glis3, Glmn, Glmp, Glo1, Glod4, Glp2r, Glra1, Glra3, Glrb,
Glrp1, Glrx, Glrx2, Glrx3, Glrx5, Gls, Gls2, Glt1d1, Glt28d2, Glt6d2, Glt8d1, Glt8d2, Gltp, Gltpd2, Glud1, Glul, Glyat, Glyctk, Glyr1, Gm10032, Gm10135, Gm10160, Gm10190, Gm10295, Gm10300,
Gm10309, Gm10382, Gm10384, Gm10392, Gm10401, Gm1043, Gm10447, Gm10549, Gm10563, Gm10642, Gm10643, Gm10644, Gm10663, Gm10684, Gm10699, Gm10715, Gm10717, Gm10718, Gm10719, Gm10720, Gm10722, Gm10762, Gm10778, Gm10797, Gm10800,
Gm10837, Gm10840, Gm10941, Gm10959, Gm10961, Gm10964, Gm10974, Gm11042, Gm11096, Gm1110, Gm11116, Gm11146, Gm11149, Gm11168, Gm11175, Gm11992, Gm12258, Gm12689, Gm12695, Gm13090, Gm13275, Gm13278, Gm13889, Gm14137, Gm14305,
Gm14322, Gm14325, Gm14326, Gm14399, Gm14403, Gm14410, Gm14418, Gm14443, Gm14548, Gm15446, Gm1587, Gm16181, Gm16253, Gm16968, Gm17087, Gm17268, Gm17324, Gm17349, Gm17409, Gm17535, Gm19426, Gm19684, Gm20390, Gm20403, Gm2042,
Gm20422, Gm20431, Gm20441, Gm20449, Gm20458, Gm20479, Gm20481, Gm20503, Gm20509, Gm20517, Gm20518, Gm20521, Gm20537, Gm20538, Gm20547, Gm20604, Gm20661, Gm20662, Gm20695, Gm20696, Gm20708, Gm20715, Gm21738, Gm2174, Gm21834,
Gm21863, Gm21961, Gm21969, Gm21974, Gm21981, Gm21983, Gm21985, Gm21992, Gm26596, Gm266, Gm26620, Gm26920, Gm26938, Gm26965, Gm27021, Gm27029, Gm28036, Gm28038, Gm28041, Gm28042, Gm28043, Gm28044, Gm28047, Gm28051, Gm28305,
Gm28308, Gm28539, Gm28557, Gm28778, Gm29094, Gm29133, Gm29394, Gm29427, Gm29609, Gm2a, Gm3336, Gm3468, Gm3604, Gm3625, Gm37240, Gm37388, Gm37988, Gm38303, Gm4131, Gm42420, Gm42669, Gm42674, Gm42688, Gm42715, Gm42791,
Gm42878, Gm42906, Gm42957, Gm43302, Gm43517, Gm43518, Gm43552, Gm43720, Gm43738, Gm44503, Gm4707, Gm4791, Gm4792, Gm4861, Gm49342, Gm49486, Gm4952, Gm49948, Gm5108, Gm5113, Gm5134, Gm5141, Gm5148, Gm5150, Gm525,
Gm527, Gm5444, Gm5447, Gm5464, Gm5468, Gm5475, Gm5617, Gm6034, Gm6569, Gm6658, Gm6899, Gm7008, Gm8113, Gm8206, Gm826, Gm973, Gm9758, Gm9776, Gm9837, Gm9903, Gm9922, Gm9925, Gm9936, Gm9949, Gm9955,
Gm9958, Gm9961, Gm9978, Gm9996, Gmcl1, Gmds, Gmeb1, Gmeb2, Gmfb, Gmfg, Gmip, Gmnn, Gmppa, Gmppb, Gmpr, Gmpr2, Gmps, Gna11, Gna12, Gna13, Gna14, Gna15, Gnai1, Gnai2, Gnai3,
Gnao1, Gnaq, Gnas, Gnat1, Gnat2, Gnaz, Gnb1, Gnb1l, Gnb2, Gnb4, Gne, Gng10, Gng11, Gng12, Gng4, Gng5, Gng7, Gng8, Gngt2, Gnl1, Gnl2, Gnl3, Gnl3l, Gnmt, Gnpat,
Gnpda1, Gnpda2, Gnpnat1, Gnptab, Gnptg, Gnrhr, Gns, Golga1, Golga2, Golga3, Golga4, Golga5, Golga7, Golga7b, Golgb1, Golim4, Golm1, Golm2, Golph3, Golph3l, Golt1a, Golt1b, Gon4l, Gon7, Gopc,
Gorab, Gorasp1, Gorasp2, Gosr1, Gosr2, Got1, Got2, Gp1ba, Gpa33, Gpaa1, Gpalpp1, Gpam, Gpank1, Gpat3, Gpat4, Gpatch1, Gpatch11, Gpatch2, Gpatch2l, Gpatch3, Gpatch4, Gpatch8, Gpbar1, Gpbp1, Gpbp1l1,
Gpc1, Gpc2, Gpc5, Gpc6, Gpcpd1, Gpd1, Gpd1l, Gpd2, Gper1, Gphn, Gphr, Gpi1, Gpkow, Gpld1, Gpn1, Gpn2, Gpn3, Gpnmb, Gpr107, Gpr108, Gpr119, Gpr132, Gpr137, Gpr137b, Gpr137c,
Gpr141, Gpr142, Gpr146, Gpr151, Gpr152, Gpr153, Gpr155, Gpr157, Gpr158, Gpr15lg, Gpr160, Gpr162, Gpr17, Gpr171, Gpr176, Gpr18, Gpr180, Gpr183, Gpr19, Gpr22, Gpr26, Gpr3, Gpr34, Gpr35, Gpr39,
Gpr45, Gpr55, Gpr6, Gpr63, Gpr65, Gpr75, Gpr83, Gpr84, Gpr85, Gprasp1, Gprasp3, Gprc5a, Gprc5c, Gprc5d, Gprin3, Gps1, Gps2, Gpsm1, Gpsm2, Gpsm3, Gpt, Gpt2, Gpx1, Gpx3, Gpx4,
Gpx8, Gramd1a, Gramd1b, Gramd1c, Gramd2a, Gramd2b, Gramd4, Grap, Grap2, Grb10, Grb14, Grb2, Grb7, Grcc10, Greb1, Greb1l, Grem2, Grhl1, Grhl3, Grhpr, Gria1, Gria2, Gria3, Gria4, Grid1,
Grid2ip, Grik2, Grik4, Grin1, Grin2b, Grin3b, Grina, Grip1, Grip2, Gripap1, Grk2, Grk3, Grk4, Grk5, Grk6, Grm1, Grm2, Grm4, Grm8, Grn, Grp, Grpel1, Grpel2, Grsf1, Grtp1,
Grwd1, Gsap, Gsc, Gsc2, Gscdt, Gsdma3, Gsdmd, Gsdme, Gse1, Gsg1, Gsg1l2, Gsk3a, Gsk3b, Gskip, Gsn, Gspt1, Gspt2, Gsr, Gss, Gsta1, Gsta2, Gsta3, Gsta4, Gstcd, Gstk1,
Gstm1, Gstm2, Gstm4, Gstm5, Gstm6, Gstm7, Gsto1, Gsto2, Gstp1, Gstp2, Gstp3, Gstt1, Gstt2, Gstt3, Gstz1, Gtf2a1, Gtf2a1l, Gtf2a2, Gtf2b, Gtf2e1, Gtf2e2, Gtf2f1, Gtf2f2, Gtf2h1, Gtf2h2,
Gtf2h3, Gtf2h4, Gtf2h5, Gtf2i, Gtf2ird1, Gtf2ird2, Gtf3a, Gtf3c1, Gtf3c2, Gtf3c3, Gtf3c4, Gtf3c5, Gtf3c6, Gtpbp1, Gtpbp10, Gtpbp2, Gtpbp3, Gtpbp4, Gtpbp6, Gtpbp8, Gtse1, Gtsf1, Guca2b, Gucd1, Gucy1a1,
Gucy1a2, Gucy1b2, Guf1, Guk1, Gulo, Gulp1, Gusb, Gvin1, Gxylt1, Gxylt2, Gyg1, Gypa, Gypc, Gys1, Gys2, Gzf1, Gzmb, Gzmc, Gzmm, H13, H1f0, H1f1, H1f10, H1f2, H1f3,
H1f4, H1f5, H1f8, H2-Aa, H2-Ab1, H2-D1, H2-DMa, H2-DMb1, H2-DMb2, H2-Eb1, H2-Eb2, H2-K1, H2-M10.1, H2-M10.3, H2-M10.5, H2-M2, H2-M3, H2-Ob, H2-Q10, H2-Q2, H2-Q4, H2-Q6, H2-Q7, H2-T10, H2-T22,
H2-T23, H2-T24, H2-T25, H2-T27, H2-T5, H2ac10, H2ac11, H2ac12, H2ac13, H2ac15, H2ac18, H2ac20, H2ac21, H2ac22, H2ac23, H2ac25, H2ac4, H2ac6, H2ac7, H2ac8, H2aj, H2ax, H2az1, H2az2, H2bc12,
H2bc14, H2bc18, H2bc21, H2bc22, H2bc27, H2bc3, H2bc4, H2bc7, H2bc9, H3-3a, H3c1, H3c2, H4c1, H60b, H6pd, Haao, Habp2, Habp4, Hacd1, Hacd2, Hacd3, Hacd4, Hace1, Hacl1, Hacl2,
Hadh, Hadha, Hadhb, Hagh, Haghl, Hal, Hamp, Hamp2, Hao1, Hap1, Hapln4, Harbi1, Hars1, Hars2, Has1, Has2, Haspin, Hat1, Haus1, Haus2, Haus3, Haus4, Haus5, Haus6, Haus7,
Haus8, Havcr2, Hax1, Hbb-bh1, Hbegf, Hbp1, Hbq1b, Hbs1l, Hcar2, Hccs, Hcfc1, Hcfc1r1, Hcfc2, Hck, Hcls1, Hcrtr1, Hcrtr2, Hcst, Hdac1, Hdac10, Hdac11, Hdac4, Hdac5, Hdac6, Hdac7,
Hdac8, Hdac9, Hdc, Hddc2, Hddc3, Hdgf, Hdgfl2, Hdgfl3, Hdhd2, Hdhd3, Hdhd5, Hdlbp, Hdx, Heatr1, Heatr3, Heatr5a, Heatr5b, Heatr6, Hebp1, Heca, Hectd1, Hectd2, Hectd3, Hectd4, Heg1,
Helb, Hells, Helq, Helz, Helz2, Hemk1, Hemk2, Hepacam2, Herc1, Herc2, Herc3, Herc4, Herc6, Herpud1, Herpud2, Hes1, Hes3, Hes6, Hexa, Hexb, Hexd, Hexim1, Hexim2, Hey2, Heyl,
Hfe, Hfm1, Hgd, Hgf, Hgfac, Hgh1, Hgs, Hgsnat, Hhat, Hhex, Hhip, Hhipl1, Hibadh, Hibch, Hic1, Hic2, Hid1, Hif1a, Hif1an, Hif3a, Higd1a, Higd1c, Higd2a, Hikeshi, Hilpda,
Hinfp, Hint1, Hint2, Hint3, Hip1, Hip1r, Hipk1, Hipk2, Hipk3, Hipk4, Hira, Hirip3, Hist1h2ap, Hivep1, Hivep2, Hivep3, Hjurp, Hjv, Hk1, Hk2, Hk3, Hkdc1, Hlcs, Hlf, Hltf,
Hlx, Hmbox1, Hmbs, Hmces, Hmcn1, Hmcn2, Hmg20a, Hmg20b, Hmga1, Hmga2, Hmgb1, Hmgb2, Hmgb3, Hmgcl, Hmgcll1, Hmgcr, Hmgcs1, Hmgcs2, Hmgn1, Hmgn2, Hmgn3, Hmgn5, Hmgxb3, Hmgxb4, Hmmr,
Hmox1, Hmox2, Hmx2, Hnf1a, Hnf1b, Hnf4a, Hnmt, Hnrnpa0, Hnrnpa1, Hnrnpa2b1, Hnrnpa3, Hnrnpab, Hnrnpc, Hnrnpd, Hnrnpdl, Hnrnpf, Hnrnph1, Hnrnph2, Hnrnph3, Hnrnpk, Hnrnpl, Hnrnpll, Hnrnpm, Hnrnpr, Hnrnpu,
Hnrnpul1, Hnrnpul2, Hoatz, Hoga1, Homer1, Homer3, Homez, Hook1, Hook2, Hook3, Hopx, Hormad1, Hormad2, Hoxa1, Hoxa2, Hoxa3, Hoxa4, Hoxa5, Hoxa6, Hoxa7, Hoxa9, Hoxb1, Hoxb13, Hoxb4, Hoxb5,
Hoxb6, Hoxb7, Hoxb9, Hoxc10, Hoxc13, Hoxc5, Hoxc6, Hoxc8, Hoxd1, Hoxd10, Hoxd12, Hoxd3, Hoxd4, Hoxd8, Hp, Hp1bp3, Hpca, Hpcal1, Hpcal4, Hpd, Hpdl, Hpf1, Hpgd, Hpgds, Hpn,
Hprt1, Hps1, Hps3, Hps4, Hps5, Hps6, Hpse, Hpx, Hras, Hrg, Hrh1, Hrh3, Hrk, Hrob, Hs1bp3, Hs2st1, Hs3st1, Hs3st3a1, Hs3st3b1, Hs6st1, Hs6st2, Hsbp1, Hscb, Hsd11b1, Hsd17b10,
Hsd17b11, Hsd17b12, Hsd17b13, Hsd17b14, Hsd17b2, Hsd17b3, Hsd17b4, Hsd17b7, Hsd17b8, Hsd3b3, Hsd3b6, Hsd3b7, Hsdl1, Hsdl2, Hsf1, Hsf2, Hsf2bp, Hsf4, Hsf5, Hsh2d, Hsp90aa1, Hsp90ab1, Hsp90b1, Hspa12a, Hspa12b

Transcription factor: Creb1 (cAMP responsive element binding protein 1)
